lipid storage disease
Saccharomyces cerevisiae S288C, Alliance of Genome Resources disease annotations

A lysosomal storage disease that involves the accumulation of harmful amounts of lipids (fats) in some of the body's cells and tissues.

Identifier: DOID:9455
Synonyms: inborn lipid storage disorder; lipidoses; Lipidosis; lipoidosis; lipoid storage diseas; steatosis
Parent terms: is a lipid metabolism disorder; is a lysosomal storage disease
Child terms with annotated genes: Chanarin-Dorfman syndrome (3); lysosomal acid lipase deficiency (1); mucolipidosis (3); Siddiqi syndrome (2); Sjogren-Larsson syndrome (3); neuronal ceroid lipofuscinosis (7); sphingolipidosis (5); steatotic liver disease (91)
Evidence codes: IEA electronic annotation; ISS sequence or structural similarity

Associated genes (3):
- ARV1 (sterol homeostasis protein ARV1): implicated, ISS based on ARV1 (Hsa) PMID:24273168
- HMS1 (Hms1p): marker via orthology, IEA based on Srebf2 (Rno)
- TYE7 (Tye7p): marker via orthology, IEA based on Srebf1 (Rno), Srebf2 (Rno)

Further genes annotated to more specific terms (109):
YHC3, NPC2, FAT1, STE24, MGM1, AIM14, ECM18, HXK1, ALD6, TRX2, PYK2, TRX3, ROD1, HMG1, HOG1, GLK1, GEF1, HST2, FZO1, NSG1, ALT2, ATG5, UBR2, FAA4, SCS3,
ATP1, HXK2, LDB19, YCR023C, SAM50, GLR1, ZWF1, PHO8, CPA2, CDC42, CSR2, ROG3, ALT1, HFA1, KAR2, HFD1, DGA1, OLE1, NCR1, IZH3, IZH1, POX1, SIR2, BPT1, ALD5,
ADO1, TGL1, CTT1, ALY1, MYO4, FAA1, CTA1, PPN1, OPI3, ECM21, PKC1, DAP1, SCH9, RIM8, HST1, PEP4, ALD4, TRE1, ATG7, ECM38, MET12, ALD3, SDO1, YDC1, FIS1,
TEP1, ACC1, MHT1, FRE8, EMI2, ARG3, MYO2, STE23, YPC1, NSG2, YOL075C, SOD1, RAD6, SOD2, ALD2, UBR1, YCF1, MET13, TRX1, YPK9, CTS2, ACT1, LAG1, RPN8, HMG2,
VPS30, CLD1, ATG12, ALY2, CDC19, FRE5, ICT1, STE6, YFT2
